# hypomyelinating leukodystrophy 16

Organism: Xenopus laevis
Source: Alliance of Genome Resources disease annotations
Evidence codes: IEA electronic annotation

A hypomyelinating leukodystrophy characterized by onset of hypotonia, nystagmus, and mildly delayed motor development in infancy that has material basis in heterozygous mutation in the TMEM106B gene on chromosome 7p21.

Associated genes (2):
- tmem106b.L (transmembrane protein 106B L homeolog): implicated via orthology, IEA based on TMEM106B (Hsa)
- tmem106b.S (transmembrane protein 106B S homeolog): implicated via orthology, IEA based on TMEM106B (Hsa)

Identifier: DOID:0070405
Synonyms: HLD16; TMEM106B-RELATED CONDITION
Parent terms: is a autosomal dominant disease; is a hypomyelinating leukodystrophy
